PROMAZINE HYDROCHLORIDE
Homo sapiens, DSigDB

Evidence: approved drug, PubChem bioassay activity

Targets (13):
- GFER (growth factor, augmenter of liver regeneration): AC50_uM 1.284 uM
- DRD3 (dopamine receptor D3)
- KCNH2 (potassium voltage-gated channel subfamily H member 2): Potency 10.0 uM
- HTR2A (5-hydroxytryptamine receptor 2A)
- DRD2 (dopamine receptor D2)
- DRD1 (dopamine receptor D1)
- TDP1 (tyrosyl-DNA phosphodiesterase 1): Potency 16.3601 uM; Potency 18.3564 uM
- AR (androgen receptor): Potency 10.1235 uM
- CHRM4 (cholinergic receptor muscarinic 4)
- DRD4 (dopamine receptor D4)
- CFTR (CF transmembrane conductance regulator)
- CHRM5 (cholinergic receptor muscarinic 5)
- NR3C1 (nuclear receptor subfamily 3 group C member 1): Ratio Potency (uM) 8.75673 uM; Potency 9.0993 uM
